microRNA set: NONHSAG042437
Species: Homo sapiens
Database: miEAA, NPInter mature

microRNAs (10):
hsa-miR-205-5p, hsa-miR-25-3p, hsa-miR-33a-3p, hsa-miR-33b-3p, hsa-miR-362-5p, hsa-miR-363-5p, hsa-miR-367-3p, hsa-miR-382-5p, hsa-miR-92a-1-5p, hsa-miR-92b-3p
